Gene list: Ferritin complex
Species: Homo sapiens
Database: Enrichr library Jensen COMPARTMENTS
Set type: proteins located in a subcellular compartment
Resource: http://compartments.jensenlab.org/

Genes (283):
GC, FECH, PTS, HMOX2, PCBP3, HLA-A, P3H2, MYOF, MME, LYZ, SLC3A2, TGM2, VIRMA, ACVRL1, BTBD9, ALAS2, CTXN1, AHSG, GPT, HBB, S100A2, STAB2, SLC11A2, IFNA2, HHIPL2,
MYC, MYBPH, BCHE, SCARA5, XK, TNF, MYG1, IL6, CRP, DECR1, HFE, MB, SELENOM, JAK2, CD8A, FTMT, FTH1, IL1A, IL3, IL1RN, BGLAP, HSPD1, FHL2, SLC46A1, HIF1A,
IGF1, CXCL8, VEGFA, MIF, GGT1, FGF23, TNFRSF1B, ELANE, CEACAM5, COG2, APP, GPR31, MGAM, A2M, CD34, MPO, TPT1, HBE1, VWF, EBF4, IREB2, SLC40A1, CALCA, HBA1, CD4,
CSF1, LEP, SERPINA7, IL18, FBL, CAT, HCK, CHIT1, CYGB, TFRC, GIMAP7, HSPE1, ACE, DALIR, CYB5A, CST3, SERPINA1, SLC43A2, CDR2L, SAMHD1, ADIPOQ, TP53I11, PON1, TF, OGA,
SHBG, HEPH, GH1, SMUG1, PNPLA3, IFNL3, UNC13D, CASR, HSPA4, MMD, ENPP3, SLC11A1, CSH1, ACO1, NQO1, C3, NCOA4, USF2, ZNF165, GAPDH, CTSL, SLC25A28, ICAM1, GFAP, NDUFA2,
CD79A, ATP12A, AFP, GSTM1, LCN2, BMP6, GYPA, HP, CACNA2D3, PCBP2, CRYAA, ATP4A, UGT1A1, RBP4, HMOX1, TRH, SAA1, RETN, RET, CP, RPL37, MDFIC, PCBP1, CDAN1, SLC75A1,
TNFRSF11A, KLK3, STEAP1, CTSB, PRDX5, BFSP1, SULT2A1, DLL1, MELTF, UGT1A6, CSH2, CYCS, PRNP, ERFE, IFNG, SERPINB8, FTHL17, IGFBP3, IFIH1, DNASE1L3, IL10, CD68, SERPINA3, TG, NAAA,
CSF2, GSR, IL1B, SH2D1A, CELA3B, WDTC1, MYOM2, IL2, CELA1, FLVCR1, HJV, THBD, CYBRD1, OCIAD1, IL4, ENO2, RHAG, TOX3, SCN2A, MUC1, ABCB7, PDSS1, HDGFL1, HAMP, HPX,
PRL, EPO, NAMPT, GNPAT, TET2, F8, S100B, UROS, UPB1, CD163, SRI, GDF15, SEC23B, CD19, APOB, PTH, DEFB114, ACP5, ANXA10, MGAT4C, SERPINC1, TTN, GGT2P, SLC39A14, CCL18,
CYP4V2, TXNL4B, GCG, SLC35F2, CSF3, APOE, APOA1, HPGDS, FTL, CRIP1, ATRN, RARS1, B2M, MLF2, EPOR, Q8IZW4, IL18BP, ARTN, CD5, CA1, PANK2, EPGN, BLVRA, SNRNP40, FXN,
CCSAP, CBLIF, F3, GHRH, LIX1, MYCN, CCL2, PRDM10, IFNA1, TAFA5, GAST, F2, CCL4L1, POMC, S100A8, TFR2, TMPRSS6, CD40LG, SCAND1, INS, TXN, CEBPG, FARSA, ALB, CCL4,
BDH2, UBE2D1, TTR, NDUFA6, TPO, SERPINA4, REN, CALU
